Organism: Rattus norvegicus
Source: Alliance of Genome Resources disease annotations
Evidence codes: IEA electronic annotation

Associated genes (1):
- Map2k1 (mitogen activated protein kinase kinase 1): implicated via orthology, IEA based on MAP2K1 (Hsa)

Disease: cardiofaciocutaneous syndrome 3
A cardiofaciocutaneous syndrome that has material basis in heterozygous mutation in the MAP2K1 gene on chromosome 15q22.31.
Identifier: DOID:0111462
Synonyms: CFC3
Parent terms: is a autosomal dominant disease; is a cardiofaciocutaneous syndrome
